GO term: cullin-RING ubiquitin ligase complex
Species: Arabidopsis thaliana
Database: Gene Ontology annotations
Description: Any ubiquitin ligase complex in which the catalytic core consists of a member of the cullin family and a RING domain protein; the core is associated with one or more additional proteins that confer substrate specificity.
Identifier: GO:0031461
Synonyms: CRL complex; cullin complex
Parent terms: is a ubiquitin ligase complex
Child terms with annotated genes: anaphase-promoting complex (24); SCF ubiquitin ligase complex (142); Cul3-RING ubiquitin ligase complex (33); Cul4-RING E3 ubiquitin ligase complex (93)
Aspect: cellular component
Evidence codes: IBA biological aspect of ancestor; IEA electronic annotation; IPI physical interaction

Genes annotated directly (5):
- AT3G45620 (Transducin/WD40 repeat-like superfamily protein): part of, IEA
- AT4G38480 (Transducin/WD40 repeat-like superfamily protein): part of, IEA
- CUL1 (cullin 1): part of, IEA; IBA
- CUL3 (cullin 3): part of, IPI with ATUBC2-1, AT4G30940 PMID:38213026; IBA
- CUL4 (cullin4): part of, IEA; IBA

Genes annotated directly: part of, IBA (7):
ALF4, DET1, AT1G43140, CUL2, RBX1, CUL3B, AT3G42830

Further genes annotated to more specific terms (284):
AFB2, AFB3, AFB4, AFB5, AGB1, APC10, APC11, APC2, APC4, APC6, APC7, APC8, ASG2, AT1G03010, AT1G04140, AT1G06590, AT1G11160, AT1G19750, AT1G20540, AT1G29320, AT1G30440, AT1G36070, AT1G50280, AT1G52770, AT1G55590,
AT1G55660, AT1G55680, AT1G56610, AT1G58310, AT1G65030, AT1G67900, AT1G69400, AT1G78070, AT1G80440, AT1G80570, AT1G80630, AT2G01330, AT2G05720, AT2G06040, AT2G11890, AT2G17020, AT2G19540, AT2G20330, AT2G27310, AT2G36090, AT2G36370, AT2G42720, AT2G42730, AT2G43770, AT2G46290,
AT2G46560, AT2G47410, AT3G03030, AT3G03510, AT3G07550, AT3G08570, AT3G08660, AT3G10530, AT3G13340, AT3G15570, AT3G16650, AT3G18060, AT3G19850, AT3G22104, AT3G26490, AT3G27640, AT3G42770, AT3G44060, AT3G44080, AT3G44090, AT3G44180, AT3G44326, AT3G44810, AT3G44820, AT3G49150,
AT3G49900, AT3G49970, AT3G50840, AT3G54160, AT3G58530, AT3G58860, AT3G58880, AT3G58900, AT3G58910, AT3G58920, AT3G58930, AT3G58940, AT3G58960, AT3G58980, AT3G59000, AT3G59150, AT3G59160, AT3G59170, AT3G59180, AT3G59190, AT3G59200, AT3G59210, AT3G59230, AT3G59240, AT3G59250,
AT3G59270, AT3G62430, AT4G00320, AT4G01860, AT4G02733, AT4G02735, AT4G02740, AT4G02760, AT4G03020, AT4G12810, AT4G14096, AT4G14103, AT4G15475, AT4G15563, AT4G22280, AT4G28450, AT4G30640, AT4G34280, AT4G35140, AT5G01720, AT5G03250, AT5G04010, AT5G07670, AT5G08390, AT5G12920,
AT5G13600, AT5G14050, AT5G14530, AT5G15550, AT5G15620, AT5G17580, AT5G18525, AT5G21900, AT5G23430, AT5G26640, AT5G27945, AT5G35926, AT5G40470, AT5G40750, AT5G41560, AT5G41630, AT5G41830, AT5G41840, AT5G42190, AT5G42350, AT5G42360, AT5G43930, AT5G44850, AT5G44970, AT5G47800,
AT5G48130, AT5G48800, AT5G49430, AT5G51370, AT5G51380, AT5G52820, AT5G54520, AT5G56190, AT5G56800, AT5G63010, AT5G63135, AT5G63520, AT5G64730, AT5G66240, AT5G66560, AT5G67140, AT5G67385, ATCSA-1, BNS, BUB3.1, CCS52A2, CDC20.1, CDC20.2, CDC20.3, CDC20.4,
CDC20.5, CDC27a, CKS1, CKS2, COI1, COP1, DCAF1, DDB1A, DDB2, DOT3, DRS1, DWA1, DWA2, DWA3, EBF1, EBF2, EMB2271, EMB2757, EMB2771, ENP, FBL17, FBP7, FBS1, FBS2, FBS3,
FBS4, FBW2, FKF1, FVE, FY, FZR2, FZR3, GRH1, HBT, HOS15, HWS, LKP2, LRS1, MAC3B, MAX2, MEO, MSI1, MSI2, MSI3, NFC5, NPH3, NPY2, NPY3, NPY4, NPY5,
PEX7, PRL1, PWP2, RAE1, RAPTOR1, RAPTOR2, RID3, RPT2, RUP1, RUP2, SAF1, SCD1, SETH6, SGT1A, SGT1B, SK10, SK11, SK12, SK13, SK14, SK15, SK16, SK18, SK19, SK20,
SK21, SK3, SK4, SK5, SK6, SK7, SK8, SK9, SKIP1, SKIP16, SKIP2, SKP1, SKP2A, SKP2B, SLY1, SLY2, SMU1, SON1, SPA1, SPA2, SPA3, SPA4, SWA1, TEX1, TIR1,
TRIP-1, VFB1, VFB2, VFB3, VIP3, VPS15, WDR5b, YAO, ZTL
